GO term: hormone activity
Species: Caenorhabditis elegans
Database: Gene Ontology annotations
Description: The action characteristic of a hormone, any substance formed in very small amounts in one specialized organ or group of cells and carried (sometimes in the bloodstream) to another organ or group of cells in the same organism, upon which it has a specific regulatory action. The term was originally applied to agents with a stimulatory physiological action in vertebrate animals (as opposed to a chalone, which has a depressant action). Usage is now extended to regulatory compounds in lower animals and plants, and to synthetic substances having comparable effects; all bind receptors and trigger some biological process.
Identifier: GO:0005179
Parent terms: is a receptor ligand activity
Child terms with annotated genes: neuropeptide hormone activity (4)
Aspect: molecular function
Evidence codes: IEA electronic annotation

Genes annotated directly: enables, IEA (26):
daf-28, ins-13, ins-15, ins-19, ins-2, ins-20, ins-23, ins-24, ins-25, ins-26, ins-27, ins-28, ins-29, ins-3, ins-30, ins-31, ins-32, ins-33, ins-37, ins-4, ins-5, ins-6, ins-7, ins-8, ins-9,
W01A8.8

Further genes annotated to more specific terms (4):
- nlp-14 (Neuropeptide-Like Protein)
- ZC168.2 (uncharacterized protein)
- ntc-1 (Nematocin)
- nlp-15 (Neuropeptide-Like Protein)
